Panoramix-induced co-transcriptional silencing complex (PICTS)
Drosophila melanogaster, FlyBase gene groups

Identifier: FBgg0001963

Members (4):
- Panx (Panoramix)
- Nxt1 (NTF2-related export protein 1)
- nxf2 (nuclear RNA export factor 2)
- ctp (cut up)
